Organism: Homo sapiens
Source: Harmonizome dataset ENCODE Transcription Factor Binding Site Profiles
Set type: transcription factor binding site profile
Association: gene-transcription factor binding site profile associations by binding of transcription factor near transcription start site of gene in cell line
Measurement: transcription factor DNA-binding by ChIP-seq

Genes (1816):
AATF, ABCA12, ABCB6, ABCC2, ABHD17B, ABHD8, ABRACL, ACAD9, ACADSB, ACAP2, ACAP3, ACBD6, ACCS, ACOX1, ACTG1, ACTMAP, ADAM10, ADAMTS6, ADAR, ADARB2-AS1, ADAT3, ADCK1, ADISSP, ADNP, ADNP2,
ADORA1, ADRA2B, ADSL, AFF4, AGTPBP1, AGTRAP, AGXT2, AHCYL2, AHR, AIDA, AKAP1, AKAP10, AKAP11, AKR1A1, AKR7A2, AKT1S1, ALDH16A1, ALDH3A2, ALDH4A1, ALDH6A1, ALG1, ALS2, AMDHD1, AMDHD2, AMN1,
AMPD2, ANAPC13, ANAPC5, ANGEL1, ANK2, ANKHD1, ANKHD1-EIF4EBP3, ANKRA2, ANKRD12, ANKRD27, ANKRD33, ANKRD40CL, ANKRD50, ANLN, ANO9, ANXA4, ANXA5, ANXA6, AP1S2, AP3D1, AP4M1, AP5Z1, APBB3, APEX1, APLN,
APOA5, APP, APRT, ARAP1, ARFGEF2, ARHGAP12, ARHGAP45, ARHGDIA, ARHGEF10, ARHGEF16, ARIH2, ARIH2OS, ARL2, ARL2-SNX15, ARL3, ARL4A, ARL8B, ARMC1, ARMC9, ARMCX3, ARMCX6, ARMH3, ARPC5, ARRDC3, ARSB,
ARSK, ARX, ASAH1, ASB7, ASPH, ASPM, ASPN, ASPNAT, ASPSCR1, ASXL2, ATF1, ATF2, ATF4, ATF6B, ATF7IP, ATG14, ATG2B, ATG3, ATG5, ATIC, ATL2, ATOSA, ATP2C2, ATP5F1E, ATP5MC1,
ATP5PB, ATP6AP1, ATP6V0B, ATP6V0C, ATP6V0D1, ATP6V0E1, ATP6V0E2, ATP6V1A, ATP6V1C1, ATP6V1D, ATP6V1E1, ATP6V1G1, ATP6V1H, ATP7A, ATPAF2, ATXN2, ATXN3, AVL9, AVPI1, B3GALT6, B3GAT3, B3GNT9, BAG1, BATF2, BAX,
BBC3, BCAS3, BCL6, BCL7A, BCOR, BEX2, BEX3, BEX4, BHLHE41, BIN1, BIVM, BKGD, BLM, BLNK, BLOC1S1, BLOC1S1-RDH5, BLOC1S3, BMI1, BMP2K, BNIP3L, BOD1, BOLA1, BORCS6, BORCS8, BORCS8-MEF2B,
BPTF, BRCA2, BRI3, BROX, BSG, BTBD7, BTF3, BTF3L4, BUB3, C12orf43, C12orf76, C14orf132, C14orf93, C15orf61, C19orf25, C19orf47, C19orf48P, C1orf174, C1QTNF2, C20orf96, C22orf39, C2CD4A, C2orf42, C2orf76, C4orf46,
C5orf22, C6orf52, C7orf25, C8orf74, C9orf43, C9orf85, CABLES1, CACUL1, CACYBP, CAD, CAHM, CALR, CAMK2D, CAMKK1, CAMLG, CAMTA1, CANX, CAPN10, CAPN7, CAPRIN2, CASP8, CATSPERD, CBLC, CBX6, CC2D1B,
CCAR1, CCDC124, CCDC126, CCDC32, CCDC38, CCDC47, CCDC57, CCDC61, CCDC69, CCDC9, CCNB1, CCNG2, CCNT1, CCNYL1, CD164, CD2BP2, CD46, CD63, CD8A, CDC37, CDC50A, CDCA4, CDIP1, CDK20, CDK4,
CDK7, CDKN2B, CDV3, CEACAM5, CEBPA, CENPF, CENPM, CENPN, CENPP, CENPU, CEP120, CEP162, CEP250, CEP57, CEP63, CERS6, CFAP251, CFAP97D1, CFL1, CFL2, CFLAR-AS1, CHAF1A, CHCHD2, CHCHD3, CHM,
CHMP4A, CHMP5, CHSY1, CIAO2A, CIBAR1-DT, CIMIP2C, CIPC, CISD2, CLCN4, CLCN5, CLCN6, CLCN7, CLIP4, CLK2, CLK4, CLN3, CLN6, CLN8, CLNK, CLPSL2, CLRN1, CLRN1-AS1, CLTA, CLTC, CLUH,
CMC2, CMIP, CMTM8, CMTR2, CNBD2, CNDP2, CNPPD1, CNPY2, COA7, COG5, COL6A4P1, COMMD10, COMMD3, COMMD3-BMI1, COMMD4, COMMD8, COMMD9, COMTD1, COPRS, COPS7A, COPZ1, COQ4, CORO7, CORO7-PAM16, COX5A,
COX7A2, CPEB4, CPLX2, CPT1A, CPVL, CRB2, CRB3, CREB3L4, CREBRF, CRY1, CS, CSF2, CSTB, CTIF, CTNS, CTSA, CTSB, CTSD, CUL3, CUL4A, CUL5, CUTA, CXCL13, CYP20A1, CYSTM1,
CYTH3, D2HGDH, DACT3, DANCR, DAZAP2, DBI, DCAF11, DCAF13, DCK, DCPH1, DCTN4, DCTN5, DCUN1D4, DDB2, DDIT3, DDX31, DDX3X, DDX42, DDX54, DDX59, DENND10, DENND10P1, DENND6A, DEPDC1, DEPDC7,
DFFA, DGKH, DGLUCY, DHDDS, DHPS, DHX35, DIAPH1, DIAPH2, DIP2B, DLEU2, DLG1, DLG2, DLX2, DMAC1, DNAAF1, DNAAF19, DNAJB12, DNAJB9, DNAJC12, DNAJC13, DNAJC16, DNAJC8, DNASE1L1, DNPH1, DOHH,
DOLK, DOP1A, DPAGT1, DPH1, DPP7, DRC3, DRC9, DROSHA, DSP, DUS3L, DUS4L, DUSP1, DUSP2, DUSP23, DUSP3, DUSP7, DVL2, DYM, DYRK1A, E2F3, E2F6, EARS2, EBP, ECSIT, EEF1D,
EEF2, EEF2K, EFCAB10, EFEMP2, EFL1, EFNA5, EFTUD2, EIF1B, EIF2S1, EIF3A, EIF3B, EIF3F, EIF3K, EIF4A1, EIF4A3, EIF4B, EIF4E, EIF4EBP3, EIF4G1, EIF5A2, ELAVL3, ELF1, ELK1, ELP3, EMBP1,
EMC2, EMC9, EME1, EML4, EN2, ENC1, ENKUR, ENO2, ENOPH1, EPB41, EPB41L4B, EPC1, EPG5, ERCC6, ERP29, ESD, ESF1, ESRP1, ESRP2, ETFDH, ETV1, EXD3, EXOC1, FAABTP, FAF1,
FAHD1, FAM117A, FAM13A, FAM13B, FAM161A, FAM168B, FAM174C, FAM241B, FAM76B, FAM86EP, FAXC, FBLL1, FBXL14, FBXL2, FBXL5, FBXO31, FBXO32, FBXO33, FBXW4, FDX2, FDXR, FEM1A, FEN1, FER, FERRY3,
FGF2, FGGY, FKBP5, FKBPL, FLAD1, FLCN, FLJ25758, FLJ42351, FLJ46066, FLVCR2, FMC1, FMR1, FNBP4, FNDC8, FNIP1, FNTA, FOXD1, FOXD3, FOXM1, FOXRED1, FOXRED2, FRA10AC1, FRAS1, FTCDNL1, FUBP3,
FUCA2, FZD1, G0S2, G6PC3, GAA, GABARAP, GALE, GALNS, GALT, GAPDH, GAS5, GATAD1, GATB, GATD1, GBX2, GCGR, GEM, GEMIN5, GEMIN7, GEMIN8, GET3, GET4, GFOD2, GGA2, GGN,
GID4, GIGYF2, GIPC1, GIT2, GJC3, GK, GLA, GLMP, GLRX, GLUL, GLYR1, GMFB, GMNN, GMPPA, GMPPB, GNA13, GNB2, GNG12, GNL2, GNL3L, GNPDA1, GNPTG, GNS, GOLGA5, GOLIM4,
GPATCH3, GPNMB, GPR176, GPSM2, GPX1, GRID1, GRK4, GRN, GRPEL2, GSTO2, GSTP1, GTF2A1, GTF2B, GTF2H1, GTF3C4, GUCY2GP, GUF1, GUSB, GUSBP11, GYG1, H2AC12, H2AZ1, H2BC12, HACL2, HADHA,
HADHB, HAGH, HAPSTR1, HBP1, HCFC1R1, HCFC2, HCG11, HDAC4, HDAC5, HDGFL2, HDLBP, HEATR1, HECTD3, HELQ, HERC5, HERPUD1, HEXA, HEXA-AS1, HEXB, HEXIM1, HHLA1, HIF1A, HINFP, HLA-E, HMGCL,
HMGN1, HMGN2, HMGN4, HMGXB3, HMOX1, HMOX2, HNRNPA1L2, HNRNPA3, HNRNPD, HNRNPDL, HNRNPF, HNRNPH2, HNRNPL, HNRNPM, HOGA1, HOOK2, HOTAIRM1, HOXA1, HOXA11, HOXA11-AS, HOXA4, HOXA7, HOXA9, HOXB4, HOXB6,
HOXB7, HOXC10, HOXC13, HOXC9, HOXD1, HOXD11, HPD, HPS1, HPS3, HPS4, HPS5, HRAS, HSD11B1L, HSD17B14, HSDL1, HSF2, HSFY1P1, HSPA9, HSPBAP1, HTATIP2, HYI, IAH1, ICA1, ICA1L, ID2,
IDUA, IGF2BP3, IGF2R, IGFBP5, IKBKB, IKZF5, ILDR2, ILF3, ILRUN, IMP4, INSIG1, INTS6, INTS6L, INTU, IP6K1, IPO13, IPO4, IPO7, IRF9, IRS2, ISOC2, ISX, ITFG2, ITPKC, JAKMIP1,
JMY, KANSL1L, KAT5, KAT6A, KAT7, KATNB1, KBTBD2, KCNG3, KCTD5, KDM4B, KDM4C, KDM6A, KHDRBS1, KHSRP, KIAA0513, KIAA0586, KIDINS220, KIF14, KIF16B, KIF2A, KIFC2, KLF12, KLF15, KLF16, KLF3,
KLF6, KLHDC10, KLHL12, KLHL21, KLHL22, KLHL24, KLHL28, KLHL30, KLHL32, KLKP1, KLLN, KMT2E, KPNA2, KPNA3, KRT23, KRTAP4-1, KRTAP4-6, LACTB2, LAD1, LAMP1, LAMTOR1, LAMTOR3, LAMTOR4, LAMTOR5, LAPTM4B,
LATS2, LDAH, LDB1, LEFTY2, LGALS3BP, LGALS8-AS1, LGALSL, LIG3, LIMA1, LIN28B, LIN52, LIN54, LIN7B, LINC00111, LINC00114, LINC00494, LINC00652, LINC01465, LINS1, LMF1, LMLN, LMNB1, LMTK2, LNPK, LNX2,
LOC100128531, LOC100129917, LOC100270804, LOC100272217, LOC100287036, LOC100288748, LOC100289361, LOC100505782, LOC100506023, LOC100506713, LOC100506804, LOC256880, LOC283922, LOC284023, LOC285484, LOC400927, LOC440600, LOC554206, LOC652276, LOC653712, LOC728730, LOC90246, LONP1, LONRF3, LPIN2,
LPL, LPXN, LRIG3, LRP3, LRP8, LRPPRC, LRRC3, LRRC37A3, LRRC56, LRRC58, LRRC8D, LSM5, LSMEM1, LTAP1, LTBP4, LTO1, LUC7L2, LUZP1, LYG2, LZTFL1, LZTS2, M6PR, MACROH2A1, MAD2L1, MAFF,
MAFG, MAFG-AS1, MAL2, MANBA, MAP1LC3B, MAP1S, MAP2K1, MAP4K1, MAP4K3, MAPK1, MAPK11, MAPK12, MAPK13, MAPK3, MAPRE1, MAPRE2, MARCHF8, MARF1, MARVELD2, MAST3, MATCAP2, MATR3, MAX, MBD5, MBD6,
MBTD1, MCCC1, MCCC2, MCM2, MCM7, MCM8, MCOLN1, MCOLN3, MCRIP1, MCUR1, MED13, MED13L, MED28, MEGF9, MELTF, MESD, METAP1D, MEX3D, MFHAS1, MFSD1, MFSD11, MGA, MGC72080, MIAT, MICOS13,
MICU1, MID1IP1, MIEN1, MIF, MIGA2, MIMS1, MINDY2, MIOX, MIPEP, MIR10A, MIR1181, MIR1238, MIR1245A, MIR1245B, MIR1282, MIR1292, MIR1293, MIR148A, MIR181A2HG, MIR214, MIR3120, MIR3143, MIR3151, MIR3649, MIR378D2,
MIR3912, MIR3917, MIR3928, MIR4276, MIR4449, MIR4470, MIR4471, MIR4482, MIR4514, MIR4522, MIR4637, MIR4716, MIR4726, MIR4740, MIR484, MIR548AA1, MIR561, MIR564, MIR591, MIR611, MIR615, MIR632, MIR636, MIR933, MIRLET7A2,
MIRLET7I, MITD1, MKLN1, MLF1, MLPH, MLX, MMAB, MMS19, MOB2, MON1A, MORC2, MPST, MPV17, MRPL15, MRPL27, MRPL30, MRPL36, MRPL41, MRPS18C, MRPS2, MRRF, MS4A5, MSTO1, MTARC1, MTCH1,
MTCH2, MTDH, MTERF3, MTFP1, MTHFR, MTM1, MTMR8, MTSS2, MTUS1, MTX3, MVB12B, MVK, MVP, MYB, MYDGF, MYL12A, MYO10, MYO9A, N4BP1, NAA20, NAA40, NAA50, NACC1, NACC2, NAGLU,
NAGPA, NALF2, NANP, NAP1L5, NAPA, NAPRT, NARF, NATD1, NCOA6, NDE1, NDUFA7, NDUFAF4, NDUFAF5, NDUFB6, NDUFS6, NEMP1, NEU1, NEURL1, NEURL2, NFATC1, NFATC3, NFKBIB, NFX1, NIPAL2, NKX3-1,
NME1, NME1-NME2, NMNAT3, NMRAL1, NMRK2, NOD2, NOL6, NOL8, NOP10, NOP14, NOP56, NOS3, NOXA1, NPL, NPM1, NPM2, NPTN, NPTX1, NPY1R, NR1D1, NR1D2, NR3C2, NR5A2, NR6A1, NRAS,
NRBF2, NRDC, NRG2, NSMCE2, NSUN2, NT5DC2, NTHL1, NTMT1, NTRK1, NUAK2, NUCLEOLIN, NUDCD3, NUDT14, NUDT9, NUP188, NUP210, NUS1, NXT2, ODAD1, ODAD3, OGDH, OGDHL, OIP5-AS1, OR1A1, OR2A14,
ORAI1, ORAI2, ORC4, ORC6, OSBP, OSBPL1A, OSBPL2, OSBPL8, OSER1, OSGEP, OSGEPL1, OSTM1, OTUD1, OTUD3, P3H3, P4HTM, PABPN1, PACRGL, PADI6, PAGE4, PAH, PAK1IP1, PALB2, PANK1, PANK3,
PANX1, PAQR5, PARP6, PATL1, PAWR, PBXIP1, PC, PCED1A, PCGF2, PCID2, PCIF1, PCK2, PCLO, PCM1, PCOTH, PDCD6, PDCD6IP, PDE12, PDK2, PDP1, PDPR, PDX1, PECR, PEPD, PER1,
PES1, PET117, PEX7, PFKFB2, PGAP4, PGPEP1, PHC3, PHF20, PHF20L1, PHKG2, PHYH, PI4K2B, PI4KA, PIAS2, PIAS4, PICALM, PICSAR, PIERCE1, PIGP, PIGR, PIH1D1, PIKFYVE, PIP4K2C, PIP4P1, PIP5K1A,
PITX3, PKN1, PKN2, PLA2G12A, PLA2G4A, PLA2G4C, PLA2G6, PLBD2, PLCG1, PLCG2, PLD3, PLD6, PLEKHB2, PLEKHG2, PLEKHH3, PLIN2, PLPP2, PLS1, PLS3, PLXDC1, PMVK, PNISR, PNPLA6, PNPLA7, PNPO,
PNPT1, POC1A, POGK, POGLUT1, POGLUT2, POLDIP2, POLE3, POLR1B, POLR1D, POLR3A, POLR3C, POP1, PPA1, PPCS, PPFIBP2, PPM1H, PPP1R12B, PPP1R12C, PPP1R27, PPP1R3B, PPP2R3C, PPP2R5C, PPP3R1, PPP4R1L, PPT1,
PRAF2, PRDM4, PRDX4, PRDX6, PRELID1, PRKAR2B, PRKCA, PRKCE, PRKCSH, PRKG1, PRMT3, PRORP, PRPF19, PRPF3, PRPF39, PRPSAP2, PRRC2C, PRSS3, PRSS8, PRXL2A, PSAP, PSMB10, PSMC2, PSMD9, PSME3IP1,
PTBP1, PTCH1, PTDSS1, PTEN, PTGES2, PTGR2, PTPDC1, PTPRF, PTPRS, PUS1, PUSL1, PWP1, PWWP2B, PYCR2, QKI, QSOX2, QTRT1, RAB11FIP1, RAB17, RAB21, RAB22A, RAB24, RAB29, RAB3GAP2, RAB3IL1,
RAB5A, RAB7A, RAB9A, RABEP1, RACGAP1, RAD17, RAD23A, RAD50, RAD51AP1, RAD51B, RAD51D, RAD51L3-RFFL, RAD9A, RAET1K, RAI14, RAMAC, RANGRF, RAP2A, RAPGEF3, RAPGEF6, RASSF3, RBBP4, RBBP6, RBM15, RBM15B,
RBM18, RBM19, RBM6, RBX1, RC3H2, RCAN1, RCBTB1, RCCD1, RCHY1, RCOR3, RCVRN, REEP3, REEP4, RELB, RELL1, REPIN1, RETREG2, REV1, REXO2, RFESD, RFK, RFXANK, RGL1, RGL2, RGS9BP,
RHBDF2, RHEBL1, RHNO1, RIC1, RIDA, RIMOC1, RIOK3, RITA1, RLF, RLIM, RMC1, RMND1, RNASEK, RNASEK-C17orf49, RNF115, RNF128, RNF145, RNF146, RNF181, RNF185, RNF19B, RNF217, RNF43, RNF44, RNFT2,
RNMT, ROR1, RP2, RPA1, RPL13A, RPL13AP5, RPL19, RPL22L1, RPL23, RPL29P2, RPS28, RPUSD4, RRAGB, RRAGC, RRAGD, RREB1, RSPH6A, RSPRY1, RTN4, RUFY1, RUSC1-AS1, SACK1G, SAE1, SAMM50, SAP130,
SARM1, SASH1, SAXO2, SC5D, SCAMP3, SCAMP4, SCFD2, SCLY, SCO2, SCPEP1, SCYL1, SDF4, SDHC, SDR39U1, SEC11C, SEC23IP, SELENOH, SEPHS2, SEPTIN2, SEPTIN3, SERF2-C15ORF63, SET, SETD6, SETMAR, SF3B1,
SFR1, SFT2D3, SFXN2, SGMS1, SGO1, SGSH, SGTA, SH3GL1, SH3TC1, SHC2, SHMT1, SHPK, SIK3, SIRAL1, SIRT1, SIRT2, SKAP2, SKIC3, SLC12A7, SLC16A1, SLC16A13, SLC17A5, SLC1A5, SLC20A1, SLC22A31,
SLC25A10, SLC25A13, SLC25A32, SLC25A33, SLC25A36, SLC25A38, SLC25A46, SLC25A51, SLC25A6, SLC26A11, SLC26A2, SLC2A13, SLC2A8, SLC31A2, SLC33A1, SLC35A4, SLC35A5, SLC35B2, SLC35C1, SLC35D4, SLC35E3, SLC35F6, SLC35H1, SLC36A1, SLC37A3,
SLC38A1, SLC38A2, SLC38A7, SLC39A1, SLC39A10, SLC39A11, SLC43A1, SLC49A4, SLC51B, SLC60A2, SLC61A1, SLC66A1, SLC68A1, SLC9A8, SLFN5, SLMAP, SMAD2, SMAD6, SMAD7, SMC3, SMCR8, SMIM11, SMIM26, SMNDC1, SMYD4,
SNAP29, SNHG29, SNHG4, SNHG8, SNIP1, SNN, SNORA11B, SNORA14A, SNORA14B, SNORA21, SNORA24, SNORA26, SNORA50C, SNORD104, SNORD114-26, SNORD114-27, SNORD114-28, SNORD114-29, SNORD49A, SNORD49B, SNORD74, SNORD75, SNORD76, SNORD77, SNRNP48,
SNRPA, SNRPC, SNRPE, SNX13, SNX16, SNX2, SNX30, SNX8, SOCS2, SOCS5, SOX8, SP100, SPAG9, SPATA12, SPATA2L, SPCS2, SPG11, SPG21, SPNS1, SPOCD1, SPPL3, SPRED1, SPRED2, SPRED3, SPRING1,
SPRYD4, SPTLC2, SRBD1, SRD5A1, SREK1, SRFBP1, SRPRA, SRRD, SRRM1, SRSF2, SRSF3, SSR1, SSR3, SSU72, ST3GAL5, ST6GALNAC3, ST7, ST7-AS1, ST7-OT4, STAG1, STAT3, STAT6, STC2, STEEP1, STK17B,
STK25, STK26, STK33, STK4, STMN1, STRBP, STT3A, STT3B, STX3, STX4, STX6, SUB1, SUCLG2, SUMF1, SUMO3, SUPT16H, SUPV3L1, SWAP70, SYNGAP1, SYNRG, SYPL2, TACC2, TADA1, TAF1, TAF1D,
TAF4B, TAF6L, TAF9, TAFAZZIN, TANGO6, TASP1, TATDN2, TBC1D13, TBC1D15, TBC1D17, TBC1D20, TBC1D5, TBCA, TBCE, TBCEL, TBK1, TCEAL4, TCEAL8, TCEAL9, TCEANC, TCF25, TCN2, TDG, TEF, TEN1,
TEN1-CDK3, TENT5B, TESK2, TEX10, TFB1M, TGFBRAP1, THAP5, THAP6, THAP8, THNSL1, THOC6, THOP1, THRAP3, THUMPD2, TIGD5, TIGD6, TIMELESS, TIMM10, TIMM13, TIMM8A, TIMM9, TIPE1, TJP2, TLCD5, TLE3,
TLE6, TLL1, TM7SF3, TM9SF4, TMBIM4, TMC8, TMED10, TMEM102, TMEM114, TMEM116, TMEM126A, TMEM126B, TMEM131, TMEM131L, TMEM144, TMEM14C, TMEM169, TMEM184A, TMEM185B, TMEM192, TMEM250, TMEM258, TMEM272, TMEM273, TMEM42,
TMEM86A, TNFAIP3, TNK2, TNKS2, TNPO2, TNS4, TOGARAM1, TOM1, TOM1L2, TOMM20, TONSL, TOP1, TOP3A, TOPORS, TOR1A, TOR3A, TP53INP1, TPD52L2, TPP1, TPP2, TPRG1L, TRAPPC2L, TRAPPC6A, TRAPPC8, TRIM11,
TRIM2, TRIM25, TRIM37, TRIM38, TRIM72, TRIP11, TRIP6, TRMO, TRMT1, TRMT6, TRPC4AP, TRPM7, TRPV3, TRUB2, TSC1, TSC2, TSLIG1, TSN, TSNARE1, TSPEAR-AS2, TSR2, TSR3, TST, TTC3, TTC9B,
TTLL11, TTLL4, TTPA, TUBA1C, TUG1, TXLNG, TXLNGY, TXNDC12, TXNL1, U2AF2, U2SURP, UAP1L1, UBA52, UBAP2, UBAP2L, UBE2B, UBE2C, UBE2D3, UBE2D4, UBE2G1, UBE2Q1, UBE2S, UBE3D, UBE4B, UBFD1,
UBN1, UBR5, UBTD1, UBXN1, UBXN6, UBXN8, UCKL1, UGT8, ULK3, UNC79, UNG, UPF2, UQCC5, UQCC6, UQCR11, UQCRC2, URGCP, UROD, USF2, USO1, USP14, USP15, USP27X, USP28, USP31,
USP32, USP36, USP9X, USPL1, UTP11, UTP15, UTP18, UTP20, UTP25, UTY, UVRAG, UVSSA, VAC14, VAPA, VGF, VGLL4, VIPR1, VMA12, VMA21, VMA22, VPS11, VPS16, VPS18, VPS26A, VPS26C,
VPS33A, VPS35, VPS35L, VPS37B, VPS37C, VPS41, VPS50, VPS8, VTN, WASHC2A, WASHC2C, WASHC4, WASHC5, WBP2, WDR19, WDR4, WDR6, WDR62, WDR7, WDR75, WDR77, WDR88, WDR90, WDSUB1, WEE1,
WIPI1, WLS, WSB1, WSB2, WWP2, XKR9, XPO1, XRN2, XRRA1, XXYLT1, YAF2, YBX1, YBX2, YPEL5, YTHDF1, YTHDF3, YWHAB, ZBED3, ZBTB1, ZBTB21, ZBTB24, ZBTB25, ZBTB37, ZBTB40, ZC3H10,
ZC3H11A, ZC3H18, ZC3H4, ZCCHC3, ZFP36L2, ZFP62, ZFP91, ZFP91-CNTF, ZFYVE26, ZMYM6, ZMYND12, ZNF165, ZNF202, ZNF207, ZNF263, ZNF280A, ZNF292, ZNF317, ZNF318, ZNF322, ZNF324, ZNF367, ZNF503, ZNF503-AS2, ZNF507,
ZNF512, ZNF526, ZNF669, ZNF706, ZNF767P, ZNF775, ZNF778, ZNF783, ZNF789, ZNF799, ZNF815P, ZNF84, ZNRF2, ZNRF3, ZRANB2, ZZZ3

Gene list: USF1_HCT116_hg19_2
